Organism: Homo sapiens
Source: Gene Ontology annotations
Aspect: molecular function
Evidence codes: EXP inferred from experiment; IDA direct assay; IEA electronic annotation; IMP mutant phenotype; TAS traceable author statement

Genes annotated directly (3):
- EZH2 (enhancer of zeste 2 polycomb repressive complex 2 subunit): enables, IDA PMID:22323599; TAS PMID:24474760; IDA PMID:26581166; IMP PMID:28229514; 3 more
- EZH1 (enhancer of zeste 1 polycomb repressive complex 2 subunit): enables, EXP PMID:19026781; IEA
- NSD3 (nuclear receptor binding SET domain protein 3): enables, IDA PMID:16682010

GO term: histone H3K27 trimethyltransferase activity
Catalysis of the reaction: L-lysyl27-[histone H3] + 3 S-adenosyl-L-methionine = 3 H+ + N6,N6,N6-trimethyl-L-lysyl27-[histone H3] + 3 S-adenosyl-L-homocysteine. This reaction is the successive addition of three methyl groups to the unmethylated lysine residue at position 27 of histone H3, producing histone H3K27me3.
Identifier: GO:0140951
Synonyms: histone H3-K27 trimethylase activity; histone H3K27 mono/di/trimethylase activity; histone H3K27 trimethylase activity; histone lysine N-trimethyltransferase activity (H3-K27 specific)
Parent terms: is a histone H3K27 methyltransferase activity
